Organism: Homo sapiens
Source: Enrichr library Rummagene signatures
Set type: gene sets mined from supplementary tables of open-access papers
Resource: https://rummagene.com/

Labelled up (44):
- JADE2 (jade family PHD finger 2)
- GAST (gastrin)
- PPP1R9B (protein phosphatase 1 regulatory subunit 9B)
- GNA13 (G protein subunit alpha 13)
- PRDM10 (PR/SET domain 10)
- USE1 (unconventional SNARE in the ER 1)
- IL5RA (interleukin 5 receptor subunit alpha)
- RAC3 (Rac family small GTPase 3)
- DUSP26 (dual specificity phosphatase 26)
- HAGHL (hydroxyacylglutathione hydrolase like)
- FABP7 (fatty acid binding protein 7)
- ELMO3 (engulfment and cell motility 3)
- SLC1A2 (solute carrier family 1 member 2)
- FRMPD4 (FERM and PDZ domain containing 4)
- ABCG4 (ATP binding cassette subfamily G member 4)
- GPR156 (G protein-coupled receptor 156)
- FBXO21 (F-box protein 21)
- DMPK (DM1 protein kinase)
- LAD1 (ladinin 1)
- IZUMO2 (IZUMO family member 2)
- ASB15 (ankyrin repeat and SOCS box containing 15)
- SHQ1 (SHQ1, H/ACA ribonucleoprotein assembly factor)
- STRN (striatin)
- EVC2 (EvC ciliary complex subunit 2)
- MUC4 (mucin 4, cell surface associated)
- ATP2B3 (ATPase plasma membrane Ca2+ transporting 3)
- CDH7 (cadherin 7)
- LINC02210-CRHR1 (LINC02210-CRHR1 readthrough)
- FYCO1 (FYVE and coiled-coil domain autophagy adaptor 1)
- PEBP4 (phosphatidylethanolamine binding protein 4)
- CATSPER2 (cation channel sperm associated 2)
- CRHR1 (corticotropin releasing hormone receptor 1)
- PEX16 (peroxisomal biogenesis factor 16)
- MLC1 (modulator of VRAC current 1)
- POLDIP2 (DNA polymerase delta interacting protein 2)
- MASP2 (MBL associated serine protease 2)
- PAWR (pro-apoptotic WT1 regulator)
- TMEM9 (transmembrane protein 9)
- GDPD2 (glycerophosphodiester phosphodiesterase domain containing 2)
- TRIM36 (tripartite motif containing 36)
- PCBD1 (pterin-4 alpha-carbinolamine dehydratase 1)
- KRT84 (keratin 84)
- HMOX2 (heme oxygenase 2)
- TIMM44 (translocase of inner mitochondrial membrane 44)

Gene list: PMC8931935-JCB 202104022 DataS2.xlsx-Venn Up-Down correlation-Common To Our Bioset And DMD But Not In Others
Study: PMC8931935
